# POLQ

Organism: Homo sapiens
Source: miEAA, NPInter mature

microRNAs (48):
hsa-miR-106a-3p, hsa-miR-106b-3p, hsa-miR-1231, hsa-miR-1304-5p, hsa-miR-130a-3p, hsa-miR-1324, hsa-miR-17-3p, hsa-miR-1827, hsa-miR-1912-3p, hsa-miR-203a-3p, hsa-miR-20a-3p, hsa-miR-20b-3p, hsa-miR-26b-3p, hsa-miR-299-3p, hsa-miR-301a-3p, hsa-miR-302a-3p, hsa-miR-302b-3p, hsa-miR-302c-3p, hsa-miR-302d-3p, hsa-miR-302e, hsa-miR-3135a, hsa-miR-372-3p, hsa-miR-373-3p, hsa-miR-376a-3p, hsa-miR-376b-3p,
hsa-miR-4273, hsa-miR-448, hsa-miR-449b-3p, hsa-miR-498-5p, hsa-miR-519a-3p, hsa-miR-519b-3p, hsa-miR-519c-3p, hsa-miR-519d-3p, hsa-miR-520a-3p, hsa-miR-520b-3p, hsa-miR-520c-3p, hsa-miR-520d-3p, hsa-miR-520e-3p, hsa-miR-520g-3p, hsa-miR-520h, hsa-miR-526b-3p, hsa-miR-576-3p, hsa-miR-626, hsa-miR-646, hsa-miR-647, hsa-miR-759, hsa-miR-9-3p, hsa-miR-93-3p
